GO term: negative regulation of neuron apoptotic process
Species: Xenopus laevis
Database: Gene Ontology annotations
Description: Any process that stops, prevents, or reduces the frequency, rate or extent of cell death by apoptotic process in neurons.
Identifier: GO:0043524
Synonyms: down regulation of neuron apoptosis; down-regulation of neuron apoptosis; downregulation of neuron apoptosis; negative regulation of programmed cell death, neurons
Parent terms: is a negative regulation of apoptotic process; is a regulation of neuron apoptotic process
Regulates: negatively regulates neuron apoptotic process
Aspect: biological process
Evidence codes: IEA electronic annotation; ISS sequence or structural similarity

Genes annotated directly: acts upstream of or within, IEA (5):
clcf1.L, crlf1.L, crlf1.S, vstm2l.L, vstm2l.S

Genes annotated directly: acts upstream of or within, ISS (5):
stat3.L, foxb1.S, stat3.2.L, gdnf.L, ndnf.L
